Disease: Increased female libido
Species: Homo sapiens
Database: DisGeNET, all sources
UMLS: C4022675
Class: Finding

Score 0.1 to 0.3 (18):
DUSP6 FGF8 FGFR1 GNRH1 GNRHR ANOS1 KISS1 TAC3 TACR3 FGF17 HS6ST1 NSMF CHD7 WDR11 PROK2 SPRY4 KISS1R PROKR2
